pseudouridine synthesis
Arabidopsis thaliana, Gene Ontology annotations

The intramolecular conversion of uridine to pseudouridine within an RNA molecule.

Identifier: GO:0001522
Synonyms: pseudouridylation
Parent terms: is a RNA modification
Child terms with annotated genes: rRNA pseudouridine synthesis (13); tRNA pseudouridine synthesis (4); snRNA pseudouridine synthesis (3); mRNA pseudouridine synthesis (4)
Aspect: biological process
Evidence codes: IEA electronic annotation

Genes annotated directly: involved in, IEA (23):
AT1G20410, AT1G34150, AT1G50510, AT1G56345, AT1G76050, AT1G76120, AT1G78910, AT2G30320, AT3G03920, AT3G04820, AT3G06950, AT3G19440, AT3G43340, AT3G52260, AT4G21770, AT5G14460, AT5G18180, AT5G35400, AT5G51140, NAF1, NAP57, NOP10, SVR1

Further genes annotated to more specific terms (2):
AT5G08180, AT5G10070
